Cell type: Loh ureteric bud tips, Kidney
Species: Mus musculus
Database: singleCellBase
Papers: Molecular detection of maturation stages in the developing kidney
Tissue: Kidney

Markers, PMID 33197428 (1):
Ret
